Organism: Candida tropicalis MYA-3404
Source: Gene Ontology annotations
Aspect: biological process
Evidence codes: IEA electronic annotation

Genes annotated directly (1):
- TPK1 (cAMP-dependent protein kinase catalytic subunit TPK1): acts upstream of or within, IEA

GO term: melanin metabolic process
The chemical reactions and pathways involving melanins, pigments largely of animal origin. High molecular weight polymers of indole quinone, they are irregular polymeric structures and are divided into three groups: allomelanins in the plant kingdom and eumelanins and phaeomelanins in the animal kingdom.
Identifier: GO:0006582
Synonyms: melanin metabolism
Parent terms: is a phenol-containing compound metabolic process; is a secondary metabolic process; is a pigment metabolic process
